Gene set: PMC8330021-13058 2021 1455 MOESM8 ESM.xlsx-MSC HEATMAP-Unnamed 0 MSC
Species: Homo sapiens
Database: Enrichr library Rummagene transcription factors
Study: PMC8330021
Set type: gene sets mined from supplementary tables of open-access papers
Resource: https://rummagene.com/

Genes (92):
- ADGRV1 (adhesion G protein-coupled receptor V1)
- AK7 (adenylate kinase 7)
- ARSI (arylsulfatase family member I)
- BCAN (brevican)
- BRIP1 (BRCA1 interacting DNA helicase 1)
- BSN (bassoon presynaptic cytomatrix protein)
- BUB1 (BUB1 mitotic checkpoint serine/threonine kinase)
- CAMKV (CaM kinase like vesicle associated)
- CATSPERZ (catsper channel auxiliary subunit zeta)
- CCNA2 (cyclin A2)
- CCNB1 (cyclin B1)
- CCNF (cyclin F)
- CD3G (CD3 gamma subunit of T-cell receptor complex)
- CENPA (centromere protein A)
- CENPN (centromere protein N)
- CEP55 (centrosomal protein 55)
- CERS3 (ceramide synthase 3)
- CHEK1 (checkpoint kinase 1)
- CNIH2 (cornichon family AMPA receptor auxiliary protein 2)
- CYP46A1 (cytochrome P450 family 46 subfamily A member 1)
- DCK (deoxycytidine kinase)
- DEPDC1 (DEP domain containing 1)
- DLGAP2 (DLG associated protein 2)
- DNA2 (DNA replication helicase/nuclease 2)
- DSCC1 (DNA replication and sister chromatid cohesion 1)
- E2F1 (E2F transcription factor 1)
- EDAR (ectodysplasin A receptor)
- ESCO2 (establishment of sister chromatid cohesion N-acetyltransferase 2)
- ESPL1 (extra spindle pole bodies like 1, separase)
- FGF13 (fibroblast growth factor 13)
- FKBP11 (FKBP prolyl isomerase 11)
- FXYD6 (FXYD domain containing ion transport regulator 6)
- FXYD6P3 (FXYD domain containing ion transport regulator 6 pseudogene 3)
- GPC3 (glypican 3)
- GPT2 (glutamic--pyruvic transaminase 2)
- GRIK3 (glutamate ionotropic receptor kainate type subunit 3)
- GTSE1 (G2 and S-phase expressed 1)
- HASPIN (histone H3 associated protein kinase)
- HJURP (Holliday junction recognition protein)
- HMMR (hyaluronan mediated motility receptor)
- ISM2 (isthmin 2)
- JAKMIP1 (janus kinase and microtubule interacting protein 1)
- JAZF1 (JAZF zinc finger 1)
- KIF20B (kinesin family member 20B)
- KIF22 (kinesin family member 22)
- KLF14 (KLF transcription factor 14)
- KNL1 (kinetochore scaffold 1)
- KRT73 (keratin 73)
- LHFPL3 (LHFPL tetraspan subfamily member 3)
- LPAR3 (lysophosphatidic acid receptor 3)
- MAOB (monoamine oxidase B)
- MATN4 (matrilin 4)
- MCM10 (minichromosome maintenance 10 replication initiation factor)
- MELK (maternal embryonic leucine zipper kinase)
- MROH2A (maestro heat like repeat family member 2A)
- NDC80 (NDC80 kinetochore complex component)
- NFATC2 (nuclear factor of activated T cells 2)
- P2RY4 (pyrimidinergic receptor P2Y4)
- PCDH8 (protocadherin 8)
- PCSK6 (proprotein convertase subtilisin/kexin type 6)
- PHGDH (phosphoglycerate dehydrogenase)
- PRC1 (protein regulator of cytokinesis 1)
- PRELP (proline and arginine rich end leucine rich repeat protein)
- PRKAG3 (protein kinase AMP-activated non-catalytic subunit gamma 3)
- PSAT1 (phosphoserine aminotransferase 1)
- PTPRZ1 (protein tyrosine phosphatase receptor type Z1)
- RACGAP1 (Rac GTPase activating protein 1)
- RALGDS (ral guanine nucleotide dissociation stimulator)
- RBPJL (recombination signal binding protein for immunoglobulin kappa J region like)
- RRM2 (ribonucleotide reductase regulatory subunit M2)
- RXFP1 (relaxin family peptide receptor 1)
- SERPINB10 (serpin family B member 10)
- SERPINB7 (serpin family B member 7)
- SH3RF3 (SH3 domain containing ring finger 3)
- SKA3 (spindle and kinetochore associated complex subunit 3)
- SLC39A4 (solute carrier family 39 member 4)
- SMIM10 (small integral membrane protein 10)
- SMIM10L2A (small integral membrane protein 10 like 2A)
- SMIM10L2B (small integral membrane protein 10 like 2B)
- SPC24 (SPC24 component of NDC80 kinetochore complex)
- TACC3 (transforming acidic coiled-coil containing protein 3)
- TAGLN3 (transgelin 3)
- TK1 (thymidine kinase 1)
- TMEM114 (transmembrane protein 114)
- TNC (tenascin C)
- TNNI2 (troponin I2, fast skeletal type)
- TOP2A (DNA topoisomerase II alpha)
- TRAIP (TRAF interacting protein)
- TYMS (thymidylate synthetase)
- UBE2C (ubiquitin conjugating enzyme E2 C)
- UHRF1 (ubiquitin like with PHD and ring finger domains 1)
- ZWILCH (zwilch kinetochore protein)
